# 15q13.3 microdeletion syndrome ORPHA:199318

Organism: Homo sapiens
Source: Enrichr library Orphanet Augmented 2021
Set type: genes associated with a disease
Resource: http://www.orphadata.org/

Genes (101):
- ZNF483 (zinc finger protein 483)
- ZC3H11D (zinc finger CCCH-type containing 11D)
- MEIOC (meiosis specific with coiled-coil domain)
- SLITRK5 (SLIT and NTRK like family member 5)
- GPR137C (G protein-coupled receptor 137C)
- DDX25 (DEAD-box helicase 25)
- RNFT2 (ring finger protein, transmembrane 2)
- FRRS1L (ferric chelate reductase 1 like)
- FGF13 (fibroblast growth factor 13)
- ZNF774 (zinc finger protein 774)
- KCNV1 (potassium voltage-gated channel modifier subfamily V member 1)
- HTN1 (histatin 1)
- ZNF8 (zinc finger protein 8)
- CACNA1A (calcium voltage-gated channel subunit alpha1 A)
- GALR1 (galanin receptor 1)
- FAM221A (family with sequence similarity 221 member A)
- ZNF793 (zinc finger protein 793)
- KIAA1328 (KIAA1328)
- CDH7 (cadherin 7)
- OPRD1 (opioid receptor delta 1)
- TMEM212 (transmembrane protein 212)
- SRRM4 (serine/arginine repetitive matrix 4)
- LRRTM4 (leucine rich repeat transmembrane neuronal 4)
- ZNF385C (zinc finger protein 385C)
- CYB5R5 (cytochrome b5 reductase 5 (putative))
- FAM227A (family with sequence similarity 227 member A)
- MGAT4C (MGAT4 family member C)
- CACNG8 (calcium voltage-gated channel auxiliary subunit gamma 8)
- KPNA5 (karyopherin subunit alpha 5)
- SCN3B (sodium voltage-gated channel beta subunit 3)
- ZNF382 (zinc finger protein 382)
- RBFOX3 (RNA binding fox-1 homolog 3)
- CHRNA7 (cholinergic receptor nicotinic alpha 7 subunit)
- GABRB3 (gamma-aminobutyric acid type A receptor subunit beta3)
- DPYSL5 (dihydropyrimidinase like 5)
- POU2F1 (POU class 2 homeobox 1)
- SRSF12 (serine and arginine rich splicing factor 12)
- AC156455
- BLOC1S6 (biogenesis of lysosomal organelles complex 1 subunit 6)
- SAG (S-antigen visual arrestin)
- REXO1L1P (REXO1 like 1, pseudogene)
- HNRNPA1P54 (heterogeneous nuclear ribonucleoprotein A1 pseudogene 54)
- PCDHA9 (protocadherin alpha 9)
- TLCD3B (TLC domain containing 3B)
- SLC35E3 (solute carrier family 35 member E3)
- ATCAY (ATCAY kinesin light chain interacting caytaxin)
- KCNB1 (potassium voltage-gated channel subfamily B member 1)
- CCDC122 (coiled-coil domain containing 122)
- NOPCHAP1 (NOP protein chaperone 1)
- AGO3 (argonaute RISC catalytic component 3)
- ZBTB8B (zinc finger and BTB domain containing 8B)
- ZNF891 (zinc finger protein 891)
- CHRFAM7A (CHRNA7 (exons 5-10) and FAM7A (exons A-E) fusion)
- DRAXIN (dorsal inhibitory axon guidance protein)
- STK33 (serine/threonine kinase 33)
- PDZD7 (PDZ domain containing 7)
- WDPCP (WD repeat containing planar cell polarity effector)
- FAM228B (family with sequence similarity 228 member B)
- CFAP54 (cilia and flagella associated protein 54)
- KCTD19 (potassium channel tetramerization domain containing 19)
- ZKSCAN3 (zinc finger with KRAB and SCAN domains 3)
- ZNF70 (zinc finger protein 70)
- RPAP2 (RNA polymerase II associated protein 2)
- ZNF37BP (zinc finger protein 37B, pseudogene)
- SUZ12P1 (SUZ12 pseudogene 1)
- PTBP2 (polypyrimidine tract binding protein 2)
- CACNB4 (calcium voltage-gated channel auxiliary subunit beta 4)
- CEP43 (centrosomal protein 43)
- CSPG4P12 (chondroitin sulfate proteoglycan 4 pseudogene 12)
- SSTR2 (somatostatin receptor 2)
- CHRNB4 (cholinergic receptor nicotinic beta 4 subunit)
- SLC4A8 (solute carrier family 4 member 8)
- ASTN2 (astrotactin 2)
- FSIP2 (fibrous sheath interacting protein 2)
- GABRG3 (gamma-aminobutyric acid type A receptor subunit gamma3)
- XKR4 (XK related 4)
- TBC1D32 (TBC1 domain family member 32)
- SVOP (SV2 related protein)
- INTU (inturned planar cell polarity protein)
- ZNF713 (zinc finger protein 713)
- USP49 (ubiquitin specific peptidase 49)
- MIPOL1 (mirror-image polydactyly 1)
- UNC80 (unc-80 subunit of NALCN channel complex)
- ACBD7 (acyl-CoA binding domain containing 7)
- ZNF519 (zinc finger protein 519)
- ATXN3 (ataxin 3)
- PTCHD1 (patched domain containing 1)
- SHPRH (SNF2 histone linker PHD RING helicase)
- MCF2L2 (MCF.2 cell line derived transforming sequence-like 2)
- ORC4 (origin recognition complex subunit 4)
- FLVCR1 (FLVCR choline and heme transporter 1)
- RIMS2 (regulating synaptic membrane exocytosis 2)
- PCDHA4 (protocadherin alpha 4)
- ZNF445 (zinc finger protein 445)
- TIGD1 (tigger transposable element derived 1)
- DCX (doublecortin)
- ASB3 (ankyrin repeat and SOCS box containing 3)
- PCDH11X (protocadherin 11 X-linked)
- HUNK (hormonally up-regulated Neu-associated kinase)
- ZDHHC15 (zDHHC palmitoyltransferase 15)
- AP3B2 (adaptor related protein complex 3 subunit beta 2)
